Organism: Homo sapiens
Source: Harmonizome dataset HMDB Metabolites of Enzymes
Set type: metabolite
Association: protein-metabolite associations by manual literature curation
Measurement: association by literature curation

Genes (34):
APOA1 APOA4 APOA5 APOB APOC3 APOE CD36 CEL CES1 CETP CPT1A CPT1B CPT2 DGAT1 DGAT2 LIPA LIPC LIPE LIPF LIPG LPL MGLL MOGAT1 MOGAT2 MOGAT3
MTTP P4HB PLB1 PNLIP PNLIPRP1 PNLIPRP2 PNPLA3 PNPLA4 SLC27A1

Gene set: TG(24:1(15Z)/20:3n6/18:3(9Z,12Z,15Z))
Link: http://www.hmdb.ca/metabolites/HMDB52214
